Organism: Homo sapiens
Source: Gene Ontology annotations
Aspect: molecular function
Evidence codes: IBA biological aspect of ancestor; IDA direct assay; IEA electronic annotation; IMP mutant phenotype; ISS sequence or structural similarity; NAS non-traceable author statement; TAS traceable author statement

Genes annotated directly (17):
- CHRNB1 (cholinergic receptor nicotinic beta 1 subunit): contributes to, ISS; IBA; IEA | enables, IEA
- CHRNA7 (cholinergic receptor nicotinic alpha 7 subunit): contributes to, IDA (part of synaptic transmission, cholinergic; part of acetylcholine receptor signaling pathway) PMID:38161283; IBA | enables, IDA PMID:12508119; IDA PMID:18387948; IDA (part of excitatory postsynaptic potential) PMID:21718690; IDA (part of acetylcholine receptor signaling pathway; has input calcium(2+); has output calcium(2+)) PMID:33735609; 4 more
- CHRNA3 (cholinergic receptor nicotinic alpha 3 subunit): contributes to, IDA (part of acetylcholine receptor signaling pathway; has input calcium(2+); has output calcium(2+)) PMID:11118490; IDA (part of acetylcholine receptor signaling pathway; occurs in synapse; has input cation; has output cation) PMID:11118490; IDA (part of acetylcholine receptor signaling pathway; occurs in presynaptic membrane; has input calcium(2+); has output calcium(2+)) PMID:20881005; IDA (has input cation; has output cation) PMID:31488329; 1 more | enables, TAS PMID:20438829; IDA PMID:8906617; IEA; ISS (occurs in hippocampal neuron; occurs in plasma membrane raft; occurs in extrinsic component of plasma membrane)
- CHRNA1 (cholinergic receptor nicotinic alpha 1 subunit): contributes to, ISS; IEA; ISS PMID:8872460 | enables, TAS PMID:7619526; IMP PMID:9221765; IEA
- CHRNA2 (cholinergic receptor nicotinic alpha 2 subunit): contributes to, IDA (part of acetylcholine receptor signaling pathway; occurs in synapse; has input cation; has output cation) PMID:24467848; IBA | enables, IDA PMID:8906617; IEA
- CHRNA6 (cholinergic receptor nicotinic alpha 6 subunit): contributes to, IDA (part of acetylcholine receptor signaling pathway; occurs in synapse; has input cation; has output cation) PMID:16835356; IBA | enables, TAS PMID:8906617; IEA; ISS
- CHRNE (cholinergic receptor nicotinic epsilon subunit): contributes to, IBA | enables, TAS PMID:7531341; IEA
- CHRNB2 (cholinergic receptor nicotinic beta 2 subunit): contributes to, IDA (part of acetylcholine receptor signaling pathway; occurs in synapse; has input cation; has output cation) PMID:16835356; IDA (part of behavioral response to nicotine; part of acetylcholine receptor signaling pathway; occurs in presynaptic membrane; has input calcium(2+); has output calcium(2+)) PMID:20881005; IDA (part of acetylcholine receptor signaling pathway; occurs in presynaptic membrane; has input calcium(2+); has output calcium(2+)) PMID:20881005; IDA (part of acetylcholine receptor signaling pathway; occurs in synapse; has input cation; has output cation) PMID:24467848; 2 more | enables, IDA PMID:17132685; IDA PMID:18387948; TAS PMID:20438829; IDA PMID:27698419; 5 more
- CHRNA10 (cholinergic receptor nicotinic alpha 10 subunit): contributes to, IDA (part of acetylcholine receptor signaling pathway; has input calcium(2+); has output calcium(2+)) PMID:11752216; IBA | enables, IEA
- CHRND (cholinergic receptor nicotinic delta subunit): contributes to, ISS; IBA; IEA | enables, TAS PMID:8872460; IEA
- CHRFAM7A (CHRNA7 (exons 5-10) and FAM7A (exons A-E) fusion): contributes to, IBA
- CHRNB3 (cholinergic receptor nicotinic beta 3 subunit): contributes to, IDA (part of acetylcholine receptor signaling pathway; occurs in synapse; has input cation; has output cation) PMID:11118490; IDA (part of acetylcholine receptor signaling pathway; occurs in synapse; has input cation; has output cation) PMID:16835356; IBA | enables, TAS PMID:7690916; IEA
- CHRNB4 (cholinergic receptor nicotinic beta 4 subunit): contributes to, IDA (part of acetylcholine receptor signaling pathway; has input calcium(2+); has output calcium(2+)) PMID:11118490; IDA (part of acetylcholine receptor signaling pathway; occurs in synapse; has input cation; has output cation) PMID:11118490; IDA (part of acetylcholine receptor signaling pathway; occurs in synapse; has input cation; has output cation) PMID:16835356; IDA (part of acetylcholine receptor signaling pathway; occurs in presynaptic membrane; has input calcium(2+); has output calcium(2+)) PMID:20881005; 3 more | enables, TAS PMID:11742001; IDA PMID:18387948; TAS PMID:20438829; TAS PMID:8906617; 1 more
- CHRNA9 (cholinergic receptor nicotinic alpha 9 subunit): contributes to, IDA (part of acetylcholine receptor signaling pathway; has input calcium(2+); has output calcium(2+)) PMID:11752216; IBA | enables, IDA PMID:25282151; IEA; ISS (has input sodium(1+); has output sodium(1+)); ISS (has input potassium(1+); has output potassium(1+)); 1 more
- CHRNA5 (cholinergic receptor nicotinic alpha 5 subunit): contributes to, IDA (part of behavioral response to nicotine; part of acetylcholine receptor signaling pathway; occurs in presynaptic membrane; has input calcium(2+); has output calcium(2+)) PMID:20881005; IDA (part of acetylcholine receptor signaling pathway; occurs in presynaptic membrane; has input calcium(2+); has output calcium(2+)) PMID:20881005; IBA | enables, NAS PMID:1542648; TAS PMID:20438829; IEA
- CHRNG (cholinergic receptor nicotinic gamma subunit): contributes to, IBA | enables, IEA
- CHRNA4 (cholinergic receptor nicotinic alpha 4 subunit): contributes to, IDA (part of behavioral response to nicotine; part of acetylcholine receptor signaling pathway; occurs in presynaptic membrane; has input calcium(2+); has output calcium(2+)) PMID:20881005; IBA | enables, IDA PMID:17132685; TAS PMID:20438829; IDA PMID:27698419; IDA PMID:29720657; 3 more

Complexes and other annotated entities (16):
- Neuronal nicotinic acetylcholine receptor complex, alpha7-beta2: enables, IDA PMID:25002271
- Neuronal nicotinic acetylcholine receptor complex, alpha3-alpha5-beta4: enables, IDA PMID:8663494
- Muscle-type nicotinic acetylcholine receptor complex, alpha1-beta1-delta-epsilon: enables, NAS PMID:21480901
- Neuronal nicotinic acetylcholine receptor complex, alpha3-alpha5-beta2: enables, IDA PMID:8663494
- Neuronal nicotinic acetylcholine receptor complex, alpha7: enables, IDA PMID:25002271
- Neuronal nicotinic acetylcholine receptor complex, alpha9: enables, IDA PMID:25282151
- Neuronal nicotinic acetylcholine receptor complex, alpha3-beta2: enables, IDA PMID:11044728
- Neuronal nicotinic acetylcholine receptor complex, alpha4-beta4: enables, IDA PMID:22309577
- Neuronal nicotinic acetylcholine receptor complex, 2xalpha4-3xbeta2: enables, IDA PMID:25869137
- Neuronal nicotinic acetylcholine receptor complex, alpha2-beta4: enables, IDA PMID:22309577
- Neuronal nicotinic acetylcholine receptor complex, 3xalpha4-2xbeta2: enables, IDA PMID:25869137
- Neuronal nicotinic acetylcholine receptor complex, alpha2-beta2: enables, IDA PMID:22309577
- Muscle-type nicotinic acetylcholine receptor complex, alpha1-beta1-delta-gamma: enables, NAS PMID:21480901
- Neuronal nicotinic acetylcholine receptor complex, alpha9-alpha10: enables, IDA PMID:11752216
- Neuronal nicotinic acetylcholine receptor complex, alpha3-beta4: enables, IDA PMID:22309577
- Neuronal nicotinic acetylcholine receptor complex, alpha6-beta4: enables, IDA PMID:11044728

GO term: acetylcholine-gated monoatomic cation-selective channel activity
Selectively enables the transmembrane transfer of a cation by a channel that opens upon binding acetylcholine.
Identifier: GO:0022848
Synonyms: acetylcholine-activated cation-selective channel activity; acetylcholine-gated cation channel activity; ionotropic acetylcholine receptor activity; nAChR; nicotinergic acetylcholine receptor activity; nicotinic acetylcholine-activated cation-selective channel activity
Parent terms: is a excitatory extracellular ligand-gated monoatomic ion channel activity; is a postsynaptic neurotransmitter receptor activity; is a ligand-gated monoatomic cation channel activity; is a transmitter-gated monoatomic ion channel activity involved in regulation of postsynaptic membrane potential
